Disease: autosomal dominant polycystic liver disease
Species: Homo sapiens
Database: GenCC gene-disease validity submissions
Identifier: MONDO:0000447

Genes (4):
- GANAB (glucosidase II alpha subunit): supportive (autosomal dominant, Orphanet) PMID:41774594
- ALG8 (ALG8 alpha-1,3-glucosyltransferase): supportive (autosomal dominant, Orphanet) PMID:28375157
- SEC61B (SEC61 translocon subunit beta): moderate (autosomal dominant, PanelApp Australia) PMID:28375157 PMID:28862642; supportive (autosomal dominant, Orphanet) PMID:28862642
- SEC16B (SEC16 homolog B, endoplasmic reticulum export factor): moderate (autosomal dominant, PanelApp Australia) PMID:28375157 PMID:28862642
